Hermansky-Pudlak syndrome
Mus musculus, Alliance of Genome Resources disease annotations

A syndrome characterized by oculocutaneous albinism, bleeding problems due to platelet storage pool defect, visual impairment and lysosomal accumulation of ceroid lipofuscin.

Identifier: DOID:3753
Synonyms: Hermanski-Pudlak syndrome; HPS
Parent terms: is a platelet storage pool deficiency; is a Inherited Blood Coagulation Disease; is a Syndromic Oculocutaneous Albinism
Child terms with annotated genes: Hermansky-Pudlak syndrome 1 (3); Hermansky-Pudlak syndrome 2 (2); Hermansky-Pudlak syndrome 3 (1); Hermansky-Pudlak syndrome 4 (1); Hermansky-Pudlak syndrome 5 (1); Hermansky-Pudlak syndrome 6 (1); Hermansky-Pudlak syndrome 7 (1); Hermansky-Pudlak syndrome 8 (1); Hermansky-Pudlak syndrome 9 (1); Hermansky-Pudlak syndrome 10 (1); Hermansky-Pudlak syndrome 11 (1)
Evidence codes: IEA electronic annotation; TAS traceable author statement

Associated genes (19):
- Ap3b1 (adaptor-related protein complex 3, beta 1 subunit): implicated via orthology, IEA based on AP3B1 (Hsa)
- Bloc1s1 (biogenesis of lysosomal organelles complex-1, subunit 1): implicated via orthology, IEA based on Blos1 (Dme), bloc1s1 (Dre)
- Bloc1s2 (biogenesis of lysosomal organelles complex-1, subunit 2): implicated via orthology, IEA based on bloc1s2 (Dre)
- Bloc1s4 (biogenesis of lysosomal organelles complex-1, subunit 4, cappuccino): implicated, TAS (Bloc1s4<cno>) PMID:12445206; TAS (Bloc1s4<cno>) PMID:11110696
- Bloc1s5 (biogenesis of lysosomal organelles complex-1, subunit 5, muted): implicated, TAS (Bloc1s5<mu>) PMID:1912584; TAS (Bloc1s5<mu>) PMID:11912185
- Ccl5 (C-C motif chemokine ligand 5): marker via orthology, IEA based on CCL5 (Hsa)
- Ccz1 (CCZ1 vacuolar protein trafficking and biogenesis associated): implicated via orthology, IEA based on ccz-1 (Cel)
- Cxcr4 (C-X-C motif chemokine receptor 4): marker via orthology, IEA based on CXCR4 (Hsa)
- Dtnbp1 (dystrobrevin binding protein 1): implicated via orthology, IEA based on dtnbp1a (Dre)
- Hps3 (HPS3, biogenesis of lysosomal organelles complex 2 subunit 1): implicated via orthology, IEA based on HPS3 (Hsa)
- Hps4 (HPS4, biogenesis of lysosomal organelles complex 3 subunit 2): implicated via orthology, IEA based on HPS4 (Hsa)
- Hps5 (HPS5, biogenesis of lysosomal organelles complex 2 subunit 2): implicated via orthology, IEA based on HPS5 (Hsa), hps5 (Dre)
- Hps6 (HPS6, biogenesis of lysosomal organelles complex 2 subunit 3): implicated via orthology, IEA based on HPS6 (Hsa)
- Kxd1 (KxDL motif containing 1): implicated, TAS (Kxd1<tm1Wli>) PMID:22554196
- Rab38 (RAB38, member RAS oncogene family): implicated via orthology, IEA based on Rab38 (Rno)
- Rabggta (Rab geranylgeranyl transferase, a subunit): implicated, TAS (Rabggta<gm>); TAS (Rabggta<gm>) PMID:8490171
- Slc7a11 (solute carrier family 7 (cationic amino acid transporter, y+ system), member 11): implicated, TAS (Slc7a11<sut>) PMID:8699821
- Snapin (SNAP-associated protein): implicated via orthology, IEA based on snpn-1 (Cel)
- Vps33a (VPS33A CORVET/HOPS core subunit): implicated, TAS (Vps33a<bf>) PMID:9585243

Further genes annotated to more specific terms (5):
- Bloc1s3 (biogenesis of lysosomal organelles complex-1, subunit 3)
- Ap3d1 (adaptor-related protein complex 3, delta 1 subunit)
- Bloc1s6 (biogenesis of lysosomal organelles complex-1, subunit 6, pallidin)
- Rab27a (RAB27A, member RAS oncogene family)
- Hps1 (HPS1, biogenesis of lysosomal organelles complex 3 subunit 1)
